Organism: Xenopus tropicalis
Source: Gene Ontology annotations
Aspect: cellular component
Evidence codes: IBA biological aspect of ancestor; IEA electronic annotation; ISS sequence or structural similarity

Genes annotated directly (7):
- fbxl5 (F-box and leucine-rich repeat protein 5): part of, ISS
- arih1: part of, ISS
- fbxl15 (F-box and leucine-rich repeat protein 15): part of, ISS; IBA
- fbxo31 (F-box protein 31): part of, ISS; IBA
- cul1 (cullin 1): part of, IEA; IBA
- fbxo9 (F-box protein 9): part of, ISS; IEA
- ccnf (cyclin F): part of, ISS

Genes annotated directly: part of, IEA (5):
fbxl7, fbxw5, rbx1, skp1, skp2

Genes annotated directly: part of, IBA (25):
- btrc
- cacybp (calcyclin binding protein)
- cks1b (CDC28 protein kinase regulatory subunit 1B)
- cul2 (cullin 2)
- cul5 (cullin 5)
- fbxl16 (F-box and leucine-rich repeat protein 16)
- fbxl20 (F-box and leucine-rich repeat protein 20)
- fbxo15 (F-box protein 15)
- fbxo2 (F-box protein 2)
- fbxo25 (F-box protein 25)
- fbxo27 (F-box protein 27)
- fbxo32 (F-box protein 32)
- fbxo4 (F-box protein 4)
- fbxo42 (F-box protein 42)
- fbxo44 (F-box protein 44)
- fbxo45 (F-box protein 45)
- fbxw4 (F-box and WD repeat domain containing 4)
- LOC100492437 (uncharacterized LOC100492437)
- LOC100497319 (SPRY domain-containing SOCS box protein 3)
- nccrp1 (non-specific cytotoxic cell receptor protein 1 homolog)
- spsb1 (splA/ryanodine receptor domain and SOCS box containing 1)
- spsb3 (splA/ryanodine receptor domain and SOCS box containing 3)
- spsb4 (splA/ryanodine receptor domain and SOCS box containing 4)
- tmem183a (transmembrane protein 183A)
- XB5919442 (hypothetical protein LOC733811)

GO term: SCF ubiquitin ligase complex
A ubiquitin ligase complex in which a cullin from the Cul1 subfamily and a RING domain protein form the catalytic core; substrate specificity is conferred by a Skp1 adaptor and an F-box protein. SCF complexes are involved in targeting proteins for degradation by the proteasome. The best characterized complexes are those from yeast and mammals (with core subunits named Cdc53/Cul1, Rbx1/Hrt1/Roc1).
Identifier: GO:0019005
Synonyms: CDL1 complex; CRL1 complex; Cul1-RING ubiquitin ligase complex; cullin-RING ligase 1; SCF complex; Skp1/Cul1/F-box protein complex
Parent terms: is a cullin-RING ubiquitin ligase complex
